NALM-6
Homo sapiens, Harmonizome dataset COSMIC Cell Line Gene CNV Profiles

Set type: cell line
Association: gene-cell line associations by copy number variation of gene across cell lines
Measurement: copy number variation by microarray

Low copy number (37):
- LOC554249
- FGF7P3 (fibroblast growth factor 7 pseudogene 3)
- LOC728323
- KCNK12 (potassium two pore domain channel subfamily K member 12)
- FAM95C (family with sequence similarity 95 member C)
- CNTNAP3 (contactin associated protein family member 3)
- ANKRD18A (ankyrin repeat domain 18A)
- FAM201A (family with sequence similarity 201 member A)
- ZNF658B (zinc finger protein 658B (pseudogene))
- MSH2 (mutS homolog 2)
- MIR4473 (microRNA 4473)
- MLLT3 (MLLT3 super elongation complex subunit)
- MIR4474 (microRNA 4474)
- TRDC (T cell receptor delta constant)
- MIR491 (microRNA 491)
- SNORA30 (small nucleolar RNA, H/ACA box 30)
- FOCAD (focadhesin)
- HACD4 (3-hydroxyacyl-CoA dehydratase 4)
- DMD (dystrophin)
- IFNB1 (interferon beta 1)
- IFNW1 (interferon omega 1)
- IFNA21 (interferon alpha 21)
- IFNA4 (interferon alpha 4)
- IFNA16 (interferon alpha 16)
- IFNA17 (interferon alpha 17)
- IFNA14 (interferon alpha 14)
- IFNA7 (interferon alpha 7)
- IFNA10 (interferon alpha 10)
- IFNA22P (interferon alpha 22, pseudogene)
- IFNA5 (interferon alpha 5)
- KLHL9 (kelch like family member 9)
- IFNA6 (interferon alpha 6)
- IFNA13 (interferon alpha 13)
- IFNA2 (interferon alpha 2)
- IFNA8 (interferon alpha 8)
- IFNA1 (interferon alpha 1)
- IFNE (interferon epsilon)
